respiratory acidosis
Rattus norvegicus, Rat Genome Database, Mammalian Phenotype annotations

acidosis caused by retention of and increased blood concentration of carbon dioxide, often caused by decreased ventilation (hypoventilation); results in decreased blood pH unless kidneys compensate by retaining bicarbonate

Identifier: MP:0012550
Synonyms: carbon dioxide acidosis; hypercapnic acidosis
Parent terms: is a abnormal respiratory system physiology; is a acidosis

Genes whose perturbation gives this phenotype (1):
- Tardbp (TAR DNA binding protein): PMID:27793099
